GO term: recycling endosome
Species: Rattus norvegicus
Database: Gene Ontology annotations
Description: An organelle consisting of a network of tubules that functions in targeting molecules, such as receptors transporters and lipids, to the plasma membrane.
Identifier: GO:0055037
Synonyms: endosomal recycling compartment
Parent terms: is a endosome
Child terms with annotated genes: recycling endosome lumen (1); recycling endosome membrane (97); peri-centrosomal recycling endosome (1); postsynaptic recycling endosome (14); EARP complex (5)
Aspect: cellular component
Evidence codes: EXP inferred from experiment; IBA biological aspect of ancestor; IDA direct assay; IEA electronic annotation; ISO sequence orthology; ISS sequence or structural similarity

Genes annotated directly (36):
- Myo5a (myosin VA): located in, IDA PMID:25456499; ISO
- Fig4 (FIG4 phosphoinositide 5-phosphatase): located in, IDA PMID:17909536
- Amotl2 (angiomotin like 2): located in, ISS; IEA
- Ntrk1 (neurotrophic receptor tyrosine kinase 1): located in, IDA PMID:26446845
- Lamp5 (lysosome associated membrane protein 5): located in, ISS; IEA
- Vps50 (VPS50 subunit of EARP/GARPII complex): located in, IDA PMID:25799061; ISS; IEA; ISO
- Vps51 (VPS51 subunit of GARP complex): located in, IDA PMID:25799061; IEA; ISO
- Bloc1s2 (biogenesis of lysosomal organelles complex-1, subunit 2): located in, IDA PMID:17552904
- Stx12 (syntaxin 12): located in, IDA PMID:30962439
- Rab5a (RAB5A, member RAS oncogene family): located in, IDA PMID:10468577
- Eea1 (early endosome antigen 1): located in, IDA PMID:10468577
- Agtr1a (angiotensin II receptor, type 1a): located in, IDA PMID:14559250
- Slc1a1 (solute carrier family 1 member 1): is active in, ISO | located in, ISO
- Vamp3 (vesicle-associated membrane protein 3): located in, IDA PMID:10468577; ISO
- Grip1 (glutamate receptor interacting protein 1): located in, IDA PMID:20956289; IDA PMID:26109571
- Dennd6b (DENN domain containing 6B): is active in, IBA | located in, IEA
- Rassf9 (Ras association domain family member 9): is active in, IBA | located in, IDA PMID:9837933
- Myo5b (myosin Vb): located in, IDA PMID:18984164
- Abcb11 (ATP binding cassette subfamily B member 11): located in, IDA PMID:11113123
- Gga3 (golgi associated, gamma adaptin ear containing, ARF binding protein 3): located in, IDA PMID:26446845
- Rab14 (RAB14, member RAS oncogene family): located in, IEA; ISS; ISO
- Gpr161 (G protein-coupled receptor 161): is active in, IBA; ISO
- Uts2r (urotensin 2 receptor): located in, IDA PMID:16141412
- Pheta1 (PH domain containing endocytic trafficking adaptor 1): is active in, IBA | located in, ISS; IEA; ISO
- Tmem230 (transmembrane protein 230): located in, ISS; IEA
- Fcgr2b (Fc gamma receptor 2B): located in, IDA PMID:17680646
- Gnas (GNAS complex locus): located in, IDA PMID:15297467
- Vamp8 (vesicle-associated membrane protein 8): located in, IDA PMID:10468577; ISO
- Tmub1 (transmembrane and ubiquitin-like domain containing 1): located in, EXP PMID:18665261; IEA
- Arf6 (ARF GTPase 6): located in, IDA PMID:18353411; IDA PMID:26446845
- Rab5al1 (Rab5a, member RAS oncogene family-like 1): located in, IDA PMID:10468577
- Mctp1 (multiple C2 and transmembrane domain containing 1): located in, IDA PMID:26195140; IEA
- Stx6 (syntaxin 6): located in, IDA PMID:30962439
- Mlc1 (modulator of VRAC current 1): located in, IDA (part of brain) PMID:19931615
- Rab4a (RAB4A, member RAS oncogene family): is active in, IBA | located in, IDA PMID:10468577; IDA PMID:25799061
- Rab11a (RAB11a, member RAS oncogene family): located in, IDA PMID:10468577; IDA PMID:18353411; IDA PMID:25799061; IEA; 1 more

Genes annotated directly: located in, IEA (11):
Rabep1 Rabgef1 Rnf11l2 Plekhj1 Nisch Ackr1 Rnf11 Unc13d Sgk3 Baiap3 Plekha3

Genes annotated directly: located in, ISO (28):
Tnf, Ran, Ldlrap1, Atp9a, Tuba1a, Stx7, Tnik, Dync1i1, Dennd2b, Ehbp1l1, Hfe, Mcoln2, Vps16, Atp11b, Rap2a, Pank1, Slc11a2, Stx8, Cacfd1, Ank2, Aqp2, Cln3, Slc31a1, Commd1, Atg9a,
Cftr, C5h1orf210, Slc9b2

Genes annotated directly: is active in, IBA (6):
- Fchsd1 (FCH and double SH3 domains 1)
- Fchsd2 (FCH and double SH3 domains 2)
- Ltf (lactotransferrin)
- Meltf (melanotransferrin)
- Tbc1d12 (TBC1 domain family, member 12)
- Wipf3 (WAS/WASL interacting protein family, member 3)

Genes annotated directly: located in, IEA; ISO (35):
- Tubg1 (tubulin, gamma 1)
- Rap2c (RAP2C, member of RAS oncogene family)
- Abcg1 (ATP binding cassette subfamily G member 1)
- Rab17 (RAB17, member RAS oncogene family)
- Pla2g3 (phospholipase A2, group III)
- Rab8a (RAB8A, member RAS oncogene family)
- Rab29 (RAB29, member RAS oncogene family)
- Rap2b (RAP2B, member of RAS oncogene family)
- Slc31a2 (solute carrier family 31 member 2)
- Tubgcp4 (tubulin gamma complex component 4)
- Inpp5f (inositol polyphosphate-5-phosphatase F)
- Gria1 (glutamate ionotropic receptor AMPA type subunit 1)
- St8sia2 (ST8 alpha-N-acetyl-neuraminide alpha-2,8-sialyltransferase 2)
- Sorl1 (sortilin related receptor 1)
- Vps53 (VPS53 subunit of GARP complex)
- Atp11a (ATPase phospholipid transporting 11A)
- Lmtk2 (lemur tyrosine kinase 2)
- Slc30a10 (solute carrier family 30, member 10)
- Ap1g1 (adaptor related protein complex 1 subunit gamma 1)
- Snf8 (SNF8 subunit of ESCRT-II)
- Ackr3 (atypical chemokine receptor 3)
- Tbc1d17 (TBC1 domain family, member 17)
- Vti1b (vesicle transport through interaction with t-SNAREs 1B)
- Optn (optineurin)
- Snx32 (sorting nexin 32)
- Fer1l6 (fer-1-like family member 6)
- Vipas39 (VPS33B interacting protein, apical-basolateral polarity regulator, spe-39 homolog)
- Relch (RAB11 binding and LisH domain, coiled-coil and HEAT repeat containing)
- Lztr1 (leucine zipper like post translational regulator 1)
- Rab11fip3 (RAB11 family interacting protein 3)
- Avl9 (AVL9 cell migration associated)
- Sh3tc2 (SH3 domain and tetratricopeptide repeats 2)
- Nme4 (NME/NM23 nucleoside diphosphate kinase 4)
- Vps33b (VPS33B, late endosome and lysosome associated)
- Tfrc (transferrin receptor)

Genes annotated directly: located in, ISS; IEA; ISO (13):
Ackr2 Arfgef2 Arhgap44 Bace1 Dnm2 Gper1 Itgb1 Itsn1 Kcnk1 Micall2 Pla2g5 Rab11fip1 Vps52

Genes annotated directly: is active in, IBA | located in, ISO (8):
- Entr1 (endosome associated trafficking regulator 1)
- Entr1l1 (endosome associated trafficking regulator 1 like 1)
- Entr1l2 (endosome associated trafficking regulator 1 like 2)
- Entr1l3 (endosome associated trafficking regulator 1 like 3)
- Rab11fip5 (RAB11 family interacting protein 5)
- Rab4b (RAB4B, member RAS oncogene family)
- Tbc1d14 (TBC1 domain family, member 14)
- Tf (transferrin)

Genes annotated directly: is active in, IBA | located in, IEA; ISO (5):
Cd22, Pheta2, Dennd6a, Rep15, Slc9a9

Genes annotated directly: is active in, IBA | located in, ISS; ISO (4):
- Rab11b (RAB11B, member RAS oncogene family)
- Washc1 (WASH complex subunit 1)
- Slc9a6 (solute carrier family 9 member A6)
- Rab10 (RAB10, member RAS oncogene family)

Genes annotated directly: located in, ISS; ISO (6):
Tpp1 Clcn4 Clcn3 Rab13 Syt11 App

Further genes annotated to more specific terms (60):
- Micall1 (MICAL-like 1)
- Slc26a7 (solute carrier family 26 member 7)
- Eipr1 (EARP complex and GARP complex interacting protein 1)
- Vps13b (vacuolar protein sorting 13 homolog B)
- Slc39a4 (solute carrier family 39 member 4)
- Neu3 (neuraminidase 3)
- Vps26b (VPS26 retromer complex component B)
- Scamp5 (secretory carrier membrane protein 5)
- Snx18 (sorting nexin 18)
- Abhd17b (abhydrolase domain containing 17B, depalmitoylase)
- Rffl (ring finger and FYVE-like domain containing E3 ubiquitin protein ligase)
- Ehd1 (EH-domain containing 1)
- Atp11c (ATPase phospholipid transporting 11C)
- Stx11 (syntaxin 11)
- Ehd4 (EH-domain containing 4)
- Mtmr4 (myotubularin related protein 4)
- Sorcs2 (sortilin-related VPS10 domain containing receptor 2)
- Wipi1 (WD repeat domain, phosphoinositide interacting 1)
- Scamp2 (secretory carrier membrane protein 2)
- Entrep1 (endosomal transmembrane epsin interactor 1)
- Inpp4a (inositol polyphosphate-4-phosphatase type I A)
- Abhd17c (abhydrolase domain containing 17C, depalmitoylase)
- Zfyve27 (zinc finger FYVE-type containing 27)
- Acap1 (ArfGAP with coiled-coil, ankyrin repeat and PH domains 1)
- Rab11fip4 (RAB11 family interacting protein 4)
- Ndrg1 (N-myc downstream regulated 1)
- Bok (BCL2 family apoptosis regulator BOK)
- Abhd17a (abhydrolase domain containing 17A, depalmitoylase)
- Ap3m1 (adaptor related protein complex 3 subunit mu 1)
- Insr (insulin receptor)
- Slc36a2 (solute carrier family 36 member 2)
- Atp13a3 (ATPase 13A3)
- Gripap1 (GRIP1 associated protein 1)
- Pigr (polymeric immunoglobulin receptor)
- Rac1 (Rac family small GTPase 1)
- Slc9a5 (solute carrier family 9 member A5)
- Akap5 (A-kinase anchoring protein 5)
- Cmtm6 (CKLF-like MARVEL transmembrane domain containing 6)
- Fzd7 (frizzled class receptor 7)
- Slc9a3 (solute carrier family 9 member A3)
- Snx27 (sorting nexin 27)
- Clip3 (CAP-GLY domain containing linker protein 3)
- Ehd3 (EH-domain containing 3)
- Tpcn1 (two pore segment channel 1)
- Syt5 (synaptotagmin 5)
- Scamp1 (secretory carrier membrane protein 1)
- Atp13a4 (ATPase 13A4)
- Ehd2 (EH-domain containing 2)
- Nsg1 (neuronal vesicle trafficking associated 1)
- Dync1li1 (dynein cytoplasmic 1 light intermediate chain 1)
- Scamp4 (secretory carrier membrane protein 4)
- Cd274 (CD274 molecule)
- Slc9a7 (solute carrier family 9 member A7)
- Zdhhc2 (zDHHC palmitoyltransferase 2)
- Pacsin2 (protein kinase C and casein kinase substrate in neurons 2)
- Rab11fip2 (RAB11 family interacting protein 2)
- Rab12 (RAB12, member RAS oncogene family)
- Pdlim4 (PDZ and LIM domain 4)
- Ldlr (low density lipoprotein receptor)
- Adamts9 (ADAM metallopeptidase with thrombospondin type 1 motif, 9)
